GO term: small GTPase-mediated signal transduction
Species: Xenopus laevis
Database: Gene Ontology annotations
Description: An intracellular signaling cassette in which a small monomeric GTPase relays a signal.
Identifier: GO:0007264
Synonyms: small GTPase mediated signal transduction
Parent terms: is a intracellular signaling cassette
Child terms with annotated genes: Ras protein signal transduction (6); Rho protein signal transduction (16); Rac protein signal transduction (1); Rab protein signal transduction (19); Rap protein signal transduction (10)
Aspect: biological process
Evidence codes: IEA electronic annotation; IPI physical interaction; ISS sequence or structural similarity

Genes annotated directly (6):
- arl3.S (ARF like GTPase 3 S homeolog): acts upstream of or within, ISS
- ralb.L (v-ral simian leukemia viral oncogene homolog B L homeolog): acts upstream of or within, IPI with ralbp1.S PMID:15511640
- ralb.S (v-ral simian leukemia viral oncogene homolog B S homeolog): acts upstream of or within, ISS
- ralbp1.S (ralA binding protein 1 S homeolog): acts upstream of or within, IPI with ralb.L PMID:15511640; IEA
- rap1gds1.L (RAP1, GTP-GDP dissociation stimulator 1 L homeolog): acts upstream of or within, IPI with ralb.L PMID:9753634
- rap1gds1.S (RAP1, GTP-GDP dissociation stimulator 1 S homeolog): acts upstream of or within, ISS

Genes annotated directly: acts upstream of or within, IEA (96):
rac1.L rac3.S rhou.S tiam1.S bcar3.S sos2.L rasgrp4.L rhov.L rhoj.L rhog.S rhobtb2.L rhoa.L gdi2.S rhoh.S rasgrp2.S ralgps2.S dock5.L dock7.L rac2.L rasgef1a.L rasgef1a.S rapgefl1.L dock9.L ralgds.S rapgefl1.S
rhoa.S rhoc.S ralgps2.L sos2.S rhoq.L rasgrf1.L dock4.S rhoa.2.S rasgef1b.L dock4.L rapgef4.L rasgrp1.S rhobtb1.L rasgrp2.L sh2d3c.S chm.S rhobtb1.S rapgef2.S dock2.L dock10.L rhog2.S rhob.S rhob.L cdc42.L dock10.S
sos1.L cdc42.S ralgps1.S rnd1.S chm.L rhof.L tiam1.L gdi2.L dock11.L rasgrf1.S dock1.L sh2d3c.L rac2.S rhog.L plce1.L ralbp1.L rapgef6.S rhog2.L bcar3.L rhoh.L rasgrp1.L sos1.S rnd3.S rapgef2.L arhgef18.S
dock1.S rhof.S rnd3.L rgl2.L rapgef3.S rapgef5.L rhoq.S rapgef3.L gdi1.L rasgef1b.S rhou.L rnd1.L ralgps1.L dock9.S rapgef1.S rabif.S gdi1.S rhoc.L rhobtb2.S rhoj.S dock8.L

Further genes annotated to more specific terms (48):
- arhgdia.L (Rho GDP dissociation inhibitor (GDI) alpha L homeolog)
- arhgdib.L (Rho GDP dissociation inhibitor (GDI) beta L homeolog)
- arhgdib.S (Rho GDP dissociation inhibitor (GDI) beta S homeolog)
- arhgdig.L (Rho GDP dissociation inhibitor (GDI) gamma L homeolog)
- arhgdig.S (Rho GDP dissociation inhibitor (GDI) gamma S homeolog)
- arhgef11.L (Rho guanine nucleotide exchange factor 11 L homeolog)
- arhgef11.S (Rho guanine nucleotide exchange factor 11 S homeolog)
- ctnnal1.S (catenin alpha-like 1 S homeolog)
- gna13.L (guanine nucleotide binding protein (G protein), alpha 13 L homeolog)
- gna13.S (guanine nucleotide binding protein (G protein), alpha 13 S homeolog)
- mapkapk5.L (mitogen-activated protein kinase-activated protein kinase 5 L homeolog)
- mapkapk5.S (mitogen-activated protein kinase-activated protein kinase 5 S homeolog)
- nras.L (neuroblastoma RAS viral (v-ras) oncogene homolog L homeolog)
- phactr4.L (phosphatase and actin regulator 4 L homeolog)
- phactr4.S (phosphatase and actin regulator 4 S homeolog)
- rab12.L (RAB12, member RAS oncogene family L homeolog)
- rab12.S (RAB12, member RAS oncogene family S homeolog)
- rab15.L (RAB15, member RAS oncogene family L homeolog)
- rab15.S (RAB15, member RAS oncogene family S homeolog)
- rab21.L (RAB21, member RAS oncogene family L homeolog)
- rab21.S (RAB21, member RAS oncogene family S homeolog)
- rab30.L (RAB30, member RAS oncogene family L homeolog)
- rab30.S (RAB30, member RAS oncogene family S homeolog)
- rab33a.L (RAB33A, member RAS oncogene family L homeolog)
- rab33b.L (RAB33B, member RAS oncogene family L homeolog)
- rab33b.S (RAB33B, member RAS oncogene family S homeolog)
- rab35l.L (RAB35, member RAS oncogene family like L homeolog)
- rab35l.S (RAB35, member RAS oncogene family like S homeolog)
- rab39b.L (RAB39B, member RAS oncogene family L homeolog)
- rab39b.S (RAB39B, member RAS oncogene family S homeolog)
- rab4b.L (RAB4B member RAS oncogene family L homeolog)
- rab4b.S (RAB4B member RAS oncogene family S homeolog)
- rab9a.L (RAB9A, member RAS oncogene family L homeolog)
- rab9a.S (RAB9A, member RAS oncogene family S homeolog)
- rap1a.L (RAP1A, member of RAS oncogene family L homeolog)
- rap1a.S (RAP1A, member of RAS oncogene family S homeolog)
- rap1b.L (RAP1B, member of RAS oncogene family L homeolog)
- rap1b.S (RAP1B, member of RAS oncogene family S homeolog)
- rap2a.L (RAP2A, member of RAS oncogene family L homeolog)
- rap2a.S (RAP2A, member of RAS oncogene family S homeolog)
- rap2b.L (RAP2B, member of RAS oncogene family L homeolog)
- rap2b.S (RAP2B, member of RAS oncogene family S homeolog)
- rap2c.L (RAP2C, member of RAS oncogene family L homeolog)
- rap2c.S (RAP2C, member of RAS oncogene family S homeolog)
- rock1.L (Rho-associated, coiled-coil containing protein kinase 1 L homeolog)
- rock1.S (Rho-associated, coiled-coil containing protein kinase 1 S homeolog)
- rock2.L (Rho-associated, coiled-coil containing protein kinase 2 L homeolog)
- rock2.S (Rho-associated, coiled-coil containing protein kinase 2 S homeolog)
